Organism: Homo sapiens
Source: Harmonizome dataset Reactome Pathways 2014
Set type: pathway

Genes (445):
NUP54 CENPA LEMD3 H3C15 TUBA4A PSME2 CDK11A NCAPH RFC2 CENPU ANAPC1 RPA1 NEK6 MAX SET PPP2R5E PPP2R2D E2F1 MCPH1 LMNA H2BC12L MAU2 ODF2 NCAPD2 H2BC17
BUB1B MCM7 SMC1A YWHAE NUP160 DHFR TUBG2 PSMD2 H2BC3 PSMB11 ZWINT CEP131 GORASP2 PSMA3 RPA3 KIF20A UBE2D1 AURKA PPP1R12B TFDP2 CDT1 PSMF1 TYMS DYNC1I2 NUDC
RBBP4 ANAPC7 OPTN PSMA1 RB1 TUBGCP4 CCNB1 RPA2 PPP2R5A PSMD8 PSMB4 CKAP5 MIS12 TFDP1 ITGB3BP H2BC21 RRM2 GOLGA2 CDC25A SKA1 EMD WAPL KIF2A E2F5 ANAPC5
CCNE2 CEP78 NSL1 CCNH H2BC1 CEP135 H2AX H2BC13 PSMB9 PSMB3 SGO1 RCC2 CSNK1D KIF18A LIN37 PSMA5 H2BC15 MAD1L1 DYNC1H1 CEP63 TOP2A PLK1 PPP2R1B CCNB2 CENPC
SPC24 RFC1 NUP85 CDCA8 ENSA E2F3 DYRK1A PSME3 BORA NUP93 NCAPG CEP43 RAB1B CENPT MCM10 MCM3 ANAPC10 H3-4 NDC80 NEK9 CDK6 SSNA1 PTTG1 NUF2 GORASP1
NUP42 ACTR1A CDC23 CDK1 ZWILCH SKA2 PRKCB PSMC4 XPO1 GMNN RAB2A POLD2 NUP58 FOXM1 KNL1 H2AZ1 CDKN1A BUB3 NEDD1 PSMC5 ORC1 POLD3 PPP2CB SDCCAG8 KNTC1
CDC7 CEP57 PRIM2 BLZF1 PSMD3 BIRC5 PSMB7 CDK4 PPP2R2A TUBB NUP214 PSMB2 PSMD9 FZR1 PSMC3 PSMD11 POLA1 NUP98 RBL2 NUP133 NDEL1 CDC6 H2BC4 NCAPG2 MYC
PSMB1 BUB1 NUP50 KMT5A CSNK2B PPP1CC AURKB CETN2 PSMD6 PSMA6 PSMD14 NUP210 SMC2 INCENP H2BC5 ANAPC2 ORC5 AKAP9 PRKACA CENPQ SFI1 CLASP2 PSMD5 NDE1 HAUS2
PSMC1 LIN52 CDC26 CDKN2D H2AC4 PHF8 DBF4 DSN1 TUBGCP6 RPS27 KIF2C H2BC12 TPR PPP2R5B LIG1 CDC25C CDK5RAP2 POLD4 RBL1 CPAP NUP88 CENPM PSME1 CCND1 MAPK1
AAAS PDS5A NUP35 PPP2R5C CENPE CEP164 LPIN1 NUP62 RPS27A NUMA1 ERCC6L RAB1A FBXW11 USO1 H2AC20 CDC14A PSMD4 DNA2 TK2 NUP37 H2BC26 TUBGCP2 NUP205 FBXO5 VRK2
STAG2 SMC3 PSMC6 TUBGCP5 POLE GINS1 BANF1 MCM5 DCTN2 LIN54 CCND3 PSMB10 CEP41 CENPS CDK11B PPP2R5D CEP192 UBE2C SMC4 MASTL DCTN3 CCP110 KIF2B PSMA4 NCAPH2
CEP250 RFC4 YWHAG TUBG1 CTDNEP1 CNTRL CENPK SPDL1 VRK1 MCM4 SKP2 MCM8 UBA52 UBB MNAT1 PSMB5 STAG1 H2BC14 CENPI B9D2 PSMA2 CDC25B RPA4 H4C1 ESPL1
H2AC7 CEP76 ANKLE2 CSNK1E RANBP2 PSMD13 ALMS1 PSMC2 PSMA8 NUP43 PPP2CA CSNK2A1 CKS1B CDKN2C ANAPC4 PSMD7 POLD1 PRIM1 CSNK2A2 TUBB4A CDC45 KIF23 RAE1 POLA2 APEX1
CDKN1B CDK7 SGO2 GINS4 BTRC HDAC1 PPP1CB CDKN2B PLK4 WEE1 PSMD12 UBC TUBGCP3 MAD2L1 CDC27 ARPP19 HDAC8 ORC2 CLASP1 RFC5 H2AC18 ESCO1 ZW10 H3-3A NEK2
SKP1 H3C1 NEK7 PRKCA SEC13 NIPBL RFC3 TMPO HSP90AA1 MAPRE1 NUP153 OFD1 CENPO AHCTF1 RAB8A PDS5B TAOK1 CCNA2 CDCA5 NCAPD3 CDC16 PCNT CUL1 H2AC14 NUP107
TUBB4B MCM2 TUBA1A H2AC6 CENPP CEP152 AJUBA PPP2R3B PAFAH1B1 CEP290 CNEP1R1 LMNB1 H2BC11 GINS2 SEH1L CENPH PPP2R1A CEP70 CDK2 PSME4 CCND2 PCNA POLE2 NUP155 CDC20
MYBL2 POM121 EP300 PSMB6 ORC6 NINL RAD21 E2F2 LIN9 UBE2E1 CCNA1 MCM6 CENPL H2BC9 PSMA7 NUP188 ESCO2 H2AB1 PMF1 ANAPC11 LPIN3 CDKN2A PSMD1 ORC4 E2F4
RANGAP1 CENPN CLIP1 LEMD2 FEN1 CEP72 PRKAR2B SPC25 ORC3 LPIN2 PCM1 MAPK3 DCTN1 CENPF PPP1R12A PSMD10 DYNLL1 PSMB8 PKMYT1 CCNE1

Gene set: Cell Cycle, Mitotic
Link: http://www.reactome.org/PathwayBrowser/#/R-HSA-69278
